# PMC7078475 F1

Organism: Homo sapiens
Source: Enrichr library PFOCR Pathways 2023
Set type: genes read from a pathway figure of a published paper
Resource: https://pfocr.wikipathways.org/

Genes (9):
- CIT (citron rho-interacting serine/threonine kinase)
- EDA (ectodysplasin A)
- FBP1 (fructose-bisphosphatase 1)
- MAEA (macrophage erythroblast attacher, E3 ubiquitin ligase)
- MAL (mal, T cell differentiation protein (MAL blood group))
- SDHA (succinate dehydrogenase complex flavoprotein subunit A)
- SDHB (succinate dehydrogenase complex iron sulfur subunit B)
- SDHD (succinate dehydrogenase complex subunit D)
- SUCO (SUN domain containing ossification factor)

Study: PMC7078475
